# ZNF787 (zinc finger protein 787)

Organism: Homo sapiens
Source: ChEA3 tissue library, retina
Content: genes co-expressed with the factor in samples of this tissue

Co-expressed genes (300):
RPS19BP1, BORCS6, HAGH, CLMB, STUB1, SDHAF1, ABHD8, UBE2M, YJU2, UQCRQ, FBXL15, PIN1, NME1-NME2, LIN7B, DEDD2, PINK1, FXR2, PFKP, C1orf122, DCXR, CBX4, PIAS4, CHCHD2, UQCC3, AURKAIP1,
GET4, BCKDHA, SCAND1, NRTN, MESP1, MOB2, IFI27L2, RNF187, KLF16, DDRGK1, NUDC, COX5B, CLTB, ATP6V0B, DTNBP1, MRPS7, MZT2B, RPP25, SLC25A22, SMIM29, NDUFB10, POLE4, VDAC1, POLR2I, MRPL41,
ROMO1, MT3, TUSC2, PPP1R3F, SPEF1, RNF6, C1QL1, COX17, SPAG7, UQCR11, TMEM11, GRPEL1, DPP3, GHITM, COPS9, WDR54, PRKAR1B, VPS37C, MARCHF9, TMEM160, NR2F6, GUK1, NDUFS6, NDUFS8, GOT1,
RANGRF, MPC2, RDH8, SNCB, RGS9BP, TBC1D10A, GNAZ, TBCB, NAA38, RHOT2, CDC34, NME1, MAP1LC3A, VOPP1, NDUFAB1, INAFM1, RTBDN, PARD6A, ZNF771, OXLD1, CHCHD10, NDUFB9, SYS1-DBNDD2, C19orf81, HK1,
PGM2, MYL4, ZFYVE28, NDUFB7, NEURL1, SURF2, COX7A1, AIP, IDH3A, HMOX2, REEP6, TRAC, UBAC1, CLCNKA, COX4I1, DOHH, PEX16, BAD, ADRB1, CFC1, TLE5, PRADC1, ANKRD33, MXRA7, TRNP1,
PEX14, PDE6G, TIMM17B, NUDT16L1, ALKBH7, LENG1, ARL2, KLC2, SPINK4, GUCA1C, DDT, SPRYD3, OVCA2, EML2, TUBA4A, PCSK1N, NDUFS7, ATP5IF1, ESPN, AP1B1, KLHL11, GADD45GIP1, ATP6V0C, FAU, TRBC2,
C15orf61, ADIPOR1, B4GAT1, ARID5A, SYNDIG1L, NAPA, SART1, DRD4, KDF1, WDR83, IDI2, PANK4, TRAJ49, AMACR, OSBP2, RTN4RL1, OAZ1, PRDX2, NDUFV2, HPRT1, ZNF653, ICMT, CALY, AGPAT3, SLC32A1,
COMTD1, HCN1, IMPDH1, STRA13, RABGEF1, TCEAL3, C6orf120, LRRC47, ARR3, RPS15, MRPL34, TFPT, CHMP6, ANTKMT, RANBP3, GLB1L2, ZNF574, RP11-358N4.3, BBOF1, PDXP, MTFP1, ALDOC, ATG4D, CPNE6, HCST,
LRRC24, TCEAL6, PRCD, CDIP1, ZNF467, CDIPTOSP, LBHD1, PELI3, TPRG1L, TAFA3, SAXO5, THAP10, CCR10, CCDC124, PAM16, EIPR1, MAP4K1, DHPS, PCP2, MIF, ROGDI, GRINA, DPM3, LRTM1, MTLN,
ZER1, NXNL1, KIF4B, UBE2QL1, AANAT, EIF4E1B, PLEKHB1, KAT5, RABAC1, MRPL53, VPS4A, GRTP1, DNAJC5, DEFB119, VGF, PPP1R7, RASGRF1, SLC25A4, ZBED1, DBP, CABP4, GNAT1, SMIM45, RDH12, MEA1,
COX5A, EDF1, CCDC12, JDP2, BCL7B, HTRA1, TRAJ41, CCDC9, RP5-1187M17.10, ROM1, CLTA, OR13J1, STK35, AK1, RNF126, GP1BB, CTD-2026G22.1, ATP5ME, TCEA2, RBM42, AGT, PINX1, TRAPPC5, COPS7A, KRI1,
ZFYVE27, MRPL55, ATXN1, ARL3, RNF113A, AP2A2, PAQR4, NOP53, TMEM203, CD99L2, LCMT2, COG7, SLC34A1, OPN1LW, SPSB3, ASPHD2, RETREG3, NRN1L, SNX21, UCKL1, GNG13, HIRIP3, BEX5, NOL3, NRIP3
